Organism: Danio rerio
Source: FishEnrichr library GO Biological Process 2018
Set type: genes annotated to a Gene Ontology biological process

Genes (11):
- b3gnt2a (UDP-GlcNAc:betaGal beta-1,3-N-acetylglucosaminyltransferase 2a)
- b3gnt2b (UDP-GlcNAc:betaGal beta-1,3-N-acetylglucosaminyltransferase 2b)
- b3gnt2l (UDP-GlcNAc:betaGal beta-1,3-N-acetylglucosaminyltransferase 2, like)
- b3gnt3.4 (UDP-GlcNAc:betaGal beta-1,3-N-acetylglucosaminyltransferase 3, tandem duplicate 4)
- b3gnt5a (UDP-GlcNAc:betaGal beta-1,3-N-acetylglucosaminyltransferase 5a)
- b3gnt5b (UDP-GlcNAc:betaGal beta-1,3-N-acetylglucosaminyltransferase 5b)
- b3gnt7 (UDP-GlcNAc:betaGal beta-1,3-N-acetylglucosaminyltransferase 7)
- b3gnt7l (UDP-GlcNAc:betaGal beta-1,3-N-acetylglucosaminyltransferase 7, like)
- b3gnt9 (UDP-GlcNAc:betaGal beta-1,3-N-acetylglucosaminyltransferase 9)
- si:dkey-160o24
- si:dkey-175m17

Gene list: poly-N-acetyllactosamine metabolic process (GO:0030309)
